Organism: Homo sapiens
Source: Rat Genome Database disease ontology annotations
Evidence codes: IAGP association of genotype and phenotype

Genes annotated directly (1):
- GSS (glutathione synthetase): IAGP from OMIM; IAGP from ClinVar PMID:11167850; IAGP from ClinVar PMID:25741868

Disease: congenital nonspherocytic hemolytic anemia 6
A congenital nonspherocytic hemolytic anemia a mild form of glutathione synthetase deficiency characterized by hemolytic anemia and deficiency in GSH that is limited to the red blood cells, with nucleated cells able to maintain normal or near normal expression levels that has material basis in homozygous or compound heterozygous mutation in GSS on chromosome 20q11.22.
Identifier: DOID:0112252
Synonyms: CNSHA6; glutathione synthetase deficiency of erythrocytes; glutathione synthetase deficiency without 5-oxoprolinuria; GSSDE; hemolytic anemia due to glutathione synthetase deficiency; hemolytic anemia due to glutathione synthetase deficiency of erythrocytes
Parent terms: is a autosomal recessive disease; is a glutathione synthetase deficiency; is a congenital nonspherocytic hemolytic anemia
